# adenosylmethionine decarboxylase activity

Organism: Candida albicans SC5314
Source: Gene Ontology annotations
Aspect: molecular function
Evidence codes: IBA biological aspect of ancestor

Catalysis of the reaction: S-adenosyl-L-methionine + H+ = S-adenosylmethioninamine + CO2.

Genes annotated directly (1):
- SPE2 (adenosylmethionine decarboxylase): enables, IBA

Identifier: GO:0004014
Synonyms: adenosyl methionine decarboxylase activity
Parent terms: is a carboxy-lyase activity
